GO term: nucleobase-containing small molecule metabolic process
Species: Schizosaccharomyces pombe
Database: Gene Ontology annotations
Description: The cellular chemical reactions and pathways involving a nucleobase-containing small molecule: a nucleobase, a nucleoside, or a nucleotide.
Identifier: GO:0055086
Synonyms: nucleobase, nucleoside and nucleotide metabolism
Parent terms: is a nucleobase-containing compound metabolic process; is a small molecule metabolic process
Child terms with annotated genes: nucleoside phosphate metabolic process (177); nucleobase metabolic process (30); nucleoside metabolic process (28); nucleobase-containing small molecule biosynthetic process (11); nucleobase-containing small molecule catabolic process (6)
Aspect: biological process
Evidence codes: IEA electronic annotation; ISM sequence model

Genes annotated directly (1):
- ifs1 (Maf-like protein Ifs1): involved in, ISM

Genes annotated directly: involved in, IEA (4):
- ade1 (phosphoribosylamine-glycine ligase/phosphoribosylformylglycinamidine cyclo-ligase)
- ado1 (adenosine kinase)
- cdd1 (cytidine deaminase Ccd1)
- ura4 (orotidine 5'-phosphate decarboxylase Ura4)

Further genes annotated to more specific terms (196):
idp1, atp4, ade7, ndk1, arg5, nit1, SPOM_SPAC1039.02, mpg1, qng1, tpi1, SPOM_SPAC16E8.17C, mvd1, mri1, pgm2, mpi1, pgi1, cgs2, ura5, gal7, lcf1, SPOM_SPAC1805.16C, urk1, pho8, ade10, atp5,
spd1, hcs1, urh1, gpm1, hpt1, pnc1, SPOM_SPBC1683.02, urh2, the4, SPOM_SPBC8D2.18C, gpd3, ura2, ade6, atp7, pgk1, hxk1, fyu1, SPOM_SPCC1020.07, dut1, mug182, gna1, erg8, ach1, the13, ura1,
SPOM_SPAC3C7.13C, ham1, iah1, ynd1, atp14, uap1, acs1, ppc1, SPOM_SPAC806.06C, SPOM_SPBC1778.03C, cts1, atp19, gnd1, ade8, SPOM_SPAC1B3.01C, atp20, dal1, tdh1, rbk1, ada1, urg2, SPOM_SPCC285.05, ade4, SPOM_SPAC3H5.11, tkt1,
SPOM_SPAC9.06C, SPOM_SPBC1861.05, gda1, leu5, pos5, SPOM_SPACUNK4.15, lat1, SPOM_SPAC10F6.17C, nad1, dea2, atp3, atp8, tmp1, idn1, pud1, adk1, cyr1, maa1, pcd1, mde1, ura6, caa1, acl2, gal10, gcd1,
pdx1, atp9, cdc22, fmn1, hal3, atp16, lsc2, gut2, fba1, SPOM_SPBPB2B2.06C, atp6, tal1, grs1, ade2, SPOM_SPBC800.11, rki1, ade3, cut6, lcf2, SPOM_SPAC1296.01C, utr4, tim11, ugp1, mta1, dld1,
atp17, SPOM_SPCC191.05C, qns1, ysa1, zwf1, xan1, atp1, SPOM_SPAC13C5.05C, nnr2, hdd1, gpt1, ade5, adi1, mdh1, yfh7, SPOM_SPAC17G6.03, pcs60, SPOM_SPCC1620.06C, atp2, nrk1, guk1, acl1, pdb1, pfk1, uge1,
uck2, pda1, eno102, pmm1, gua2, erg12, SPOM_SPCC285.04, cab5, hxk2, npt1, vma2, SPOM_SPAC3A12.08, inh1, SPOM_SPCC24B10.02C, aps1, hnt1, mpg2, vma1, ura3, aph1, prs5, pyk1, SPOM_SPAC24B11.05, isn1, apt1,
suc22, SPOM_SPCC965.14C, pgl1, cab4, odc1, uro1, dcd1, SPOM_SPAC1B1.02C, gud1, tgd1, ptk1, gfa1, gua1, hmg1, eno101, SPOM_SPAC4A8.14, pkp1, rpe1, atp15, SPOM_SPAC694.03, atp18
